Hoyeraal Hreidarsson syndrome
Homo sapiens, Enrichr library Rare Diseases GeneRIF ARCHS4 Predictions

Set type: genes associated with a disease
Resource: https://www.ncbi.nlm.nih.gov/gene/about-generif

Genes (200):
AASS, ABCE1, ABCF1, ABHD12B, ADSL, AHCY, AK4, ANKRD18CP, ANP32E, ARHGAP11A, ATIC, AURKB, BCAT1, BIRC5, BLM, BMS1, BUB1, BUB1B, BUB3, C13orf42, CAD, CCDC86, CCNA2, CCNB1, CCNF,
CCT3, CCT4, CCT5, CCT6A, CCT7, CCT8, CDC123, CDC20, CDC25A, CDC6, CDCA2, CDCA5, CENPU, CHAF1A, CNMD, CRIPTO, CRIPTO3, CSE1L, CTPS1, CYP2S1, DCAF13, DDX21, DEPDC1B, DHX37, DNMT3B,
DPPA4, DSCC1, ECT2, EIF3A, EIF3B, EPHA1, ESPL1, EXO1, FANCA, FANCI, FASTKD4, FEN1, FOXM1, G3BP1, GART, GINS1, GINS4, GMPS, GNL3, GPATCH4, GRWD1, GTPBP4, HEATR1, HELLS, HHLA1,
HJURP, HNRNPA2B1, HNRNPAB, HNRNPF, HSP90AB1, HSPD1, IARS1, ILF2, ILF3, INCENP, IPO4, JADE1, KIF22, KIF23, KIF2C, KIFC1, L1TD1, LARP1, LDHB, LMNB2, LSM12, MAD2L1, MAD2L2, MAK16, MCM10,
MCM2, MCM3, MCM4, MCM5, MCM7, MIS18A, MSH2, MTHFD1, MTHFD2, MYBBP1A, MYBL2, NAA50, NANOG, NASP, NCAPG, NCAPG2, NCAPH, NDC1, NIP7, NOC2L, NOLC1, NOP14, NOP2, NOP58, NPM1,
NR6A1, NUP188, NUP205, NUP62, ORC1, PA2G4, PAICS, PARP1, PCNA, PDCD11, PFAS, PGAM5, PHB1, PHC1, PLK1, POLD1, POLR3G, PPAN, PPAT, PPM1G, PPRC1, PRMT1, PSAT1, PTBP1, PUS1,
RAD54L, RAN, RANBP1, RCC1, RCC2, RFC3, RFWD3, RP11-240B13.2, RPL39L, RRP1B, RUVBL1, SAE1, SEPHS1, SERBP1, SF3A3, SINHCAF, SKA3, SKIL, SLC16A1, SLC1A5, SLC5A6, SLC7A3, SNRPB, SPAG5, SSRP1,
SUPT16H, SYNCRIP, TARS1, TCOF1, TIMCC, TONSL, TPX2, TRIM28, TRIM71, TSR1, TTF2, UGP2, URB2, USP44, UTP20, VRTN, WDHD1, WDR4, WDR43, WDR5, XPO5, XRCC5, XRCC6, ZFP42, ZSCAN10
